Gene list: salivary gland
Species: Homo sapiens
Database: Harmonizome dataset TISSUES Experimental Tissue Protein Expression Evidence Scores
Description: The glands of the oral cavity whose combined secretion constitutes the saliva. (BRENDA Tissue and Enzyme Source Ontology, BTO_0001203)
Set type: tissue
Association: protein-tissue associations by integrating evidence from experimental studies
Measurement: association by data aggregation

Genes (350):
SMR3B STATH HTN1 PRR4 PRH2 HTN3 CA6 NDRG2 FUS SLPI MUC7 PIP AMY2B ZG16B GNAS NPM1 AZGP1 MT-ATP8 AMY2A NUCLEOLIN AMY1A CST2 CST1 TPT1 CST4
PRH1 PRB2 PRB4 BPIFA2 LYZ B2M KLK1 ACTG1 CSRP1 RPS13 SARAF RPL41 C6orf58 IFITM3 RPS15A GUK1 CD9 AKAP1 FAM3D RPL36A SRSF6 SRSF5 EEF2 TENT4A SIX1
ATP6V0E1 COX4I1 CFL1 CRYAB PIGR TRAP1 COX7C CHAMP1 RPS3A RPL36 RPL34 RPL35 RPL32 RPL30 ATF4 GAPDH RPL23A RPL39 RPL38 CD151 KIF23 OPRPN PFDN5 MDM2 CD63
SREBF1 CD74 EIF4G2 HERPUD1 PPP1R8 SCAF8 PDZD9 PPP1R1B CRISP3 SRP14 SLC25A3 RAMAC CD164 SCGB3A1 ATP5MF NUP210L RPLP0 ALYREF VAMP8 ATP1B1 RPL27A SEC61B HEXIM1 RPLP2 RPLP1
CLU MYO5B HSP90AA1 HSPA9 HSPA8 RPS4X SLC25A6 SLC25A5 USP48 RPS7 DSTN RPS27A PPM1G NUCB2 SRPRA DDX17 DAD1 COX8A LTF CST3 RPS6 RPS5 RPL23 GTF2I DUSP6
ACTA2 CLDN10 C1GALT1 GPX4 RPL10A RPL26 RPL27 ALDOA RPS3 RPS2 RPS9 RPS8 RPL29 RPL28 RPL24 ELOB SAA1 SERBP1 PARK7 VIM CSDE1 ARF1 CD44 TMSB4XP8 HSP90AB1
MIR1244-1 DEFB1 EIF4A2 RPS11 RPS17 RPS16 RPS15 RPS14 RPS19 RPS18 ISG15 CDK9 RPL14 HNRNPA2B1 PCBP2 CRACR2B GSN PABPC1 POLD1 GSTK1 RRBP1 FAU NDUFC2 RPL15 RPL10
RPL11 RPL13 RPL18 RPL19 SAT1 PLEKHA7 RPS12 IFI6 RPS25 SSR4 HM13 TMED3 TMED2 TMED9 HNRNPK HNRNPM CD59 SSR2 PEBP1 RPS23 RPS20 RPS21 RPS28 RPS29 TMBIM6
TMSB4X SMR3A ELAPOR1 OAZ1 EEF1D EDF1 NOP53 LAPTM4A PRSS8 AQP5 AQP3 RACK1 FTH1 ITM2B WFDC2 RPL8 RPL9 RPL6 RPL4 RPL5 RPL3 BPIFB2 BPIFB1 S100A11 RPS24
CALM2 TPD52L1 EEF1A1 CALR PAM DCN TLE5 HSD11B2 UBA52 BACC1 FTL CALM1 RPL36AL TAGLN ENO1 RPL17P9 RPL18A MGP TESC CTSB CTSD GLUL COPS5 SLC31A2 SFRP1
DNPEP RPL37A FOS COX6C NUPR1 UBTF XBP1 RPL7A CNBP YWHAE RPSA2 PPIB HNRNPL GOLGB1 MAP7 MUCL1 UBL5 TKT LPO CIRBP DBI PRDX5 FXYD2 FXYD3 DHRS7
TMED10 HNRNPH1 TCN1 UQCRB BTF3 HMGB1 EIF3K EIF3L EIF3E ANXA5 RPL35A SMCO4 RBFOX2 RPL37 JCHAIN HSP90B1 KCNN4 AGFG2 HBB TMEM123 EIF1 S100A6 LGALS1 LGALS3 RPL31
P4HB GABARAP PRR27 MYL6 ATP5MC3 ATP5MC2 ATP1A1 S100A1 CD81 EHF LMNA KRT7 ODAM APOD LGALS3BP ACADVL ATP5ME ATP5F1B ATP5F1A FDCSP HDAC2 CST5 ZC3H18 PSAP TXNIP
SRRM2 CCL28 H3-3A KRT19 NDUFA11 HSPB1 SEC11C DDX5 HLA-C ACTB NAE1 UBB UBC DAZAP2 CANX TMSB10 ALAD PDCD4 HDLBP KARS1 TMEM59 GMDS DMBT1 CALML5 PKM
